# nuclear speck

Organism: Candida albicans SC5314
Source: Gene Ontology annotations
Aspect: cellular component
Evidence codes: IBA biological aspect of ancestor

A discrete extra-nucleolar subnuclear domain, 20-50 in number, in which splicing factors are seen to be localized by immunofluorescence microscopy.

Genes annotated directly (3):
- CAALFM_C302020WA (RNA-binding ribosome biosynthesis protein): is active in, IBA
- CAALFM_C403460CA (uncharacterized protein): is active in, IBA
- MUD2: is active in, IBA

Identifier: GO:0016607
Synonyms: nuclear speckle; nuclear speckles; splicing speckle
Parent terms: is a nuclear ribonucleoprotein granule
